Gene set: Osteoclast(Mus musculus)
Species: Mus musculus (genes given as human orthologs)
Database: Harmonizome dataset WikiPathways Pathways 2014
Link: http://www.wikipathways.org/instance/WP454_r81173
Set type: pathway

Genes (13):
ATP6V1G1, CTSK, GPR68, IFNAR1, IFNB1, ITGB3, PDGFB, SLC9A1, SPP1, TNFRSF11A, TNFRSF11B, TNFSF11, TRPV5
